# optic nerve development

Organism: Sus scrofa
Source: Gene Ontology annotations
Aspect: biological process
Evidence codes: IEA electronic annotation

The process whose specific outcome is the progression of the optic nerve over time, from its formation to the mature structure. The sensory optic nerve originates from the bipolar cells of the retina and conducts visual information to the brainstem. The optic nerve exits the back of the eye in the orbit, enters the optic canal, and enters the central nervous system at the optic chiasm (crossing) where the nerve fibers become the optic tract just prior to entering the hindbrain.

Genes annotated directly (1):
- TMEM126A (transmembrane protein 126A): involved in, IEA

Identifier: GO:0021554
Synonyms: cranial nerve 2 development; cranial nerve II development
Parent terms: is a cranial nerve development
